GO term: signaling receptor complex adaptor activity
Species: Mus musculus
Database: Gene Ontology annotations
Description: The binding activity of a molecule that provides a physical support for the assembly of a multiprotein receptor signaling complex.
Identifier: GO:0030159
Synonyms: receptor signaling complex adaptor activity; receptor signaling complex scaffold activity; receptor signaling complex scaffold protein activity; receptor signalling complex adaptor activity; receptor signalling complex scaffold activity
Parent terms: is a signaling adaptor activity
Child terms with annotated genes: transmembrane receptor protein tyrosine kinase adaptor activity (15); synaptic receptor adaptor activity (3)
Aspect: molecular function
Evidence codes: IBA biological aspect of ancestor; IC inferred by curator; IDA direct assay; IEA electronic annotation; IMP mutant phenotype; IPI physical interaction; ISO sequence orthology; ISS sequence or structural similarity; NAS non-traceable author statement; TAS traceable author statement

Genes annotated directly (20):
- Akap12 (A kinase anchor protein 12): enables, TAS PMID:11165490
- Cdh5 (cadherin 5): enables, IEA; ISO
- Crk (Crk proto-oncogene, adaptor protein): enables, IPI with Cbl PMID:9447983
- Gnb1 (guanine nucleotide binding protein (G protein), beta 1): enables, ISS; IBA
- Gnb3 (guanine nucleotide binding protein (G protein), beta 3): enables, IMP (has input Grm6; has input Gnao1) PMID:22895717; IMP PMID:23516284; IBA
- Gngt1 (guanine nucleotide binding protein (G protein), gamma transducing activity polypeptide 1): enables, IMP PMID:21632928; ISS
- Grb10 (growth factor receptor bound protein 10): enables, IPI with Insr PMID:15664450; IBA
- Lat (linker for activation of T cells): enables, ISS; IBA; IEA; ISO
- Ldlrap1 (low density lipoprotein receptor adaptor protein 1): enables, IEA; ISO
- Lrrk2 (leucine-rich repeat kinase 2): enables, IC (part of positive regulation of canonical Wnt signaling pathway; has input Wnt signalosome) PMID:22899650; IEA; ISO
- Magi2 (membrane associated guanylate kinase, WW and PDZ domain containing 2): enables, NAS PMID:10681527; ISS; IBA; ISO
- Nup62 (nucleoporin 62): enables, ISS; IEA; ISO
- Ptpn11 (protein tyrosine phosphatase, non-receptor type 11): enables, IEA; ISO
- Pxn (paxillin): enables, TAS PMID:11784865
- Rgs14 (regulator of G-protein signaling 14): enables, ISS; ISO; IEA
- Sh2b3 (SH2B adaptor protein 3): enables, IPI with Kit PMID:14612394
- Shank1 (SH3 and multiple ankyrin repeat domains 1): enables, ISO; IEA
- Shb (src homology 2 domain-containing transforming protein B): enables, IDA (has input Pdgfb) PMID:8302579
- Sorbs1 (sorbin and SH3 domain containing 1): enables, IPI with UniProtKB:P22681 PMID:9447983; IPI with Cbl PMID:9447983; IBA; ISO
- Spata2 (spermatogenesis associated 2): enables, IBA; IEA; ISO PMID:27545878

Genes annotated directly: enables, IBA (6):
Cd19, Gnb5, Gnb2, Gnb4, Spag9, Mapk8ip3

Genes annotated directly: enables, ISO (4):
Git1 Grip1 Irs1 Pick1

Further genes annotated to more specific terms (15):
Dok2, Frs2, Frs3, Gab2, Grb2, Homer2, Irs2, Irs4, Sh2b1, Sh2b2, Sh2d3c, Shank3, Shc1, Stap1, Tradd
